PK-45H
Homo sapiens, Enrichr library DepMap CRISPR GeneDependency CellLines 2023

Set type: genes whose CRISPR knockout reduces the fitness of a cancer cell line
Resource: https://depmap.org/

Genes (192):
ABCA4, ADAM11, ADRM1, AGAP2, AMY2A, ARHGEF7, ARID2, ARPC2, ASIC1, ATG3, ATP23, ATXN7L3, BAP1, BCAR1, BIRC6, BRMS1, C16orf86, C1QTNF4, CA5A, CATSPER1, CCDC184, CCDC51, CCDC74B, CCDC88B, CDC42EP2,
CDC42SE1, CDK6, CIMIP2A, CIRSR, CLK2, CNOT2, CNOT7, CNOT9, CPAMD8, CRK, CSDE1, CTDNEP1, DAZAP1, DEFB129, DGKZ, DLG5, DOCK5, DUXA, EAF1, EDC4, EIF3L, ELMO2, ENDOG, EPOP, FAM229A,
FAM50A, FERMT2, FNDC3B, FOXO3B, GATAD2A, GJA3, GMNN, GNAI2, GNAQ, GNB1, GOLGA6L6, GPRIN2, GTSE1, H3-4, HAPLN2, HOXA9, HOXC10, HOXD11, ICE2, IGSF3, ILK, INHBE, INTS10, INTS14, ISYNA1,
ITGAV, ITGB5, KATNB1, KDM8, KDSR, KLF16, KMT2D, KMT5B, KRAS, KRT33A, KRT4, KRT86, KRTAP4-3, LEMD2, LRRC37A2, LST1, LUC7L2, LYSET, MAP1LC3B, MED25, METTL15, MLX, MPHOSPH8, MPRIP, MSL1,
NASP, NCKAP1, NCOA6, NDE1, NISCH, NUP35, NUTM2A, NXT1, OR1D5, OR1E2, OR4D9, OR6C6, PC, PCNX3, PDS5A, PEAR1, PIK3R4, PKN2, PLA2G4D, POLR2M, PPARGC1B, PPP1R1A, PSD4, PSRC1, PTDSS1,
PTK2, PYGM, RAB10, RAB6A, RAF1, RASGRP2, RBM10, RCOR2, REM1, RHOA, RPL41, SAMD4B, SCG5, SEPHS2, SETD2, SETDB1, SINHCAF, SLC2A1, SLC39A10, SLC4A5, SLMAP, SMPD4, SOWAHC, SPTSSA, SRRD,
SSBP3, SSBP4, STAMBP, STARD7, STK11, STRIP1, SUGP2, TACC3, TAF4, TBC1D28, TBC1D8, THRAP3, TIPARP, TLN1, TMEM230, TNS3, TOR2A, TRIM28, TRIO, TSC22D2, TWF1, TYRO3, UBA5, UBA6, UBE2H,
UBE2V1, UBE2Z, UFM1, USP1, VCL, VPS4A, VTI1B, WDR26, WDR48, WWTR1, XYLT2, ZBTB39, ZDHHC11, ZEB1, ZFP36L1, ZNF236, ZNF638
